Organism: Homo sapiens
Source: miEAA, miRTarBase mature

microRNAs (11):
hsa-miR-146a-5p, hsa-miR-15a-5p, hsa-miR-16-5p, hsa-miR-223-5p, hsa-miR-335-5p, hsa-miR-34a-5p, hsa-miR-4424, hsa-miR-4682, hsa-miR-496, hsa-miR-595, hsa-miR-6735-3p

microRNA set: HSPA1A
